annular
Homo sapiens, Harmonizome dataset GeneRIF Biological Term Annotations

Set type: biological term
Association: gene-biological term associations from literature-supported statements describing functions of genes
Measurement: association by literature curation

Genes (12):
- INS (insulin)
- NPPB (natriuretic peptide B)
- FOXF1 (forkhead box F1)
- UTRN (utrophin)
- APP (amyloid beta precursor protein)
- IAPP (islet amyloid polypeptide)
- SNCA (synuclein alpha)
- SPP1 (secreted phosphoprotein 1)
- TSN (translin)
- TTR (transthyretin)
- IMPG1 (interphotoreceptor matrix proteoglycan 1)
- HSD3B1 (hydroxy-delta-5-steroid dehydrogenase, 3 beta- and steroid delta-isomerase 1)
